# MED19

Organism: Homo sapiens
Source: miEAA, miRTarBase mature

microRNAs (15):
hsa-miR-100-3p, hsa-miR-1229-3p, hsa-miR-1253, hsa-miR-1324, hsa-miR-25-3p, hsa-miR-32-5p, hsa-miR-363-3p, hsa-miR-367-3p, hsa-miR-4311, hsa-miR-516a-3p, hsa-miR-516b-3p, hsa-miR-551b-5p, hsa-miR-7162-5p, hsa-miR-92a-3p, hsa-miR-92b-3p
